Organism: Homo sapiens
Source: Harmonizome dataset Pathway Commons Protein-Protein Interactions
Set type: interacting protein
Association: protein-protein associations from low-throughput or high-throughput protein-protein interaction data
Measurement: association by data aggregation

Genes (451):
ABCE1, ABL1, ABL2, ACIN1, ACLY, ACSL5, ACTA1, ACTA2, ACTB, ACTBL2, ACTG1, ACTG2, ACTR1A, ACTR1B, ACTR2, ACTR3, ADRM1, AFG3L2, AGO1, AGO2, AIFM1, AKAP8, AKT1, AKT2, ALDH8A1,
ANKS4B, AP1G2, AP2M1, AP3B1, ARF1, ARFGAP1, ARHGEF7, ARPC1B, ARPC2, ARPC4, ARPC5, ATP1A3, ATP2A2, ATP5F1A, ATP5MG, ATP5PO, AURKC, BAG1, BAG2, BAG3, BAG5, CALM1, CALML5, CAMK1D, CAMK2G,
CAPZA1, CAPZA2, CAPZB, CASP8, CBX3, CCDC43, CCL21, CCT3, CCT5, CD2BP2, CDC25A, CDC37, CDC42, CDC42EP3, CDK2, CENPF, CEP72, CHERP, CHGB, CIMIP4, CKAP5, CLNS1A, CLTC, CMAS, CNP,
COPE, COPG2, COQ8A, COX6C, CSE1L, CUEDC1, CWC15, CXCL11, CYFIP1, CYFIP2, DAPK1, DAPP1, DBF4B, DBN1, DDB1, DDX3X, DDX5, DFFA, DFFB, DHX16, DIAPH1, DIS3, DNAJA1, DNM1, DNM1L,
DPM3, DPYSL3, DUX3, DVL1, DVL2, DVL3, DYNC1H1, ECHS1, EEF1A1, EEF1A2, EEF1D, EEF1G, EEF2, EFHD2, EFTUD2, EIF3J, EIF3L, EIF4B, EIF4EBP1, EMD, ENKUR, EOGT, EPRS1, EPS8L2, ERG,
ETV5, EZR, FAAP24, FADD, FAM107A, FAM27E3, FAM47B, FARSA, FIS1, FZD5, GAK, GEMIN8, GIMAP8, GNA12, GNA13, GNAI2, GPBP1L1, GSK3B, GTF2I, GYS1, H2AC19, H2BC3, H3-3A, H3C2, HACD3,
HELLS, HK1, HMGN2, HMMR, HNRNPH3, HNRNPR, HOGA1, HSP90AA1, HSP90AB1, HSPA1B, HSPA4, HSPA8, HSPA9, HSPB1, HSPD1, IGHA1, IGKC, IPO5, IQGAP1, IQGAP3, IRAK1BP1, IRS1, KHSRP, KIF2A, KPNB1,
L3MBTL3, LAMP2, LAS1L, LBR, LDHA, LDHAL6A, LDHB, LGALS8, LIMA1, LIMS2, LMNA, LMNB1, LMNB2, LRP6, LRRC47, LRRK1, MAGED2, MAP1B, MAP2K3, MAP2K4, MAP2K6, MAP2K7, MAPK8IP2, MAPT, MATK,
MATR3, MBP, MCM3, MDN1, MFN2, MKI67, MKNK2, MLLT3, MMS19, MOGS, MPC2, MPRIP, MRGBP, MRNIP, MSH2, MSH5, MSN, MTA1, MTHFD2, MYL1, MYL12B, MYL6, MYL9, MYO1B, MYO1C,
MYO1D, MYO1F, NAP1L4, NAT1, NCLN, NDUFAF7, NDUFB4, NEK1, NFATC2, NKRF, NOMO2, NPM1, NSL1, NTPCR, NUCLEOLIN, NUMA1, NUP107, NUP133, NUP153, NUP160, NUP50, NUP62, OBI1, OPA1, PADI4,
PAK1, PAK6, PCNA, PDCD4, PFKP, PGM3, PHB1, PKM, PLEC, PLK1, PLP1, PML, POLD1, POLDIP3, POLE, PPP1R12A, PPP1R8, PPP2R1A, PPP4R3A, PRDX3, PRKACA, PRKCZ, PRKDC, PRKN, PRPF6,
PRPSAP2, PSMC6, PSMD11, PSMD2, PSMD5, PSMD6, PSMG1, PTCD3, PTGS2, PTPN23, PYCR1, PYGB, PYM1, QPCTL, RAB11FIP2, RAB5B, RABEP1, RAC1, RACK1, RAI14, RALYL, RANBP1, RANBP2, RBBP4, RBBP6,
RBBP7, RBBP8, RBIS, RBM39, RDX, RGS1, RHNO1, RHOA, RIF1, RIPK1, RIPK2, RO60, RPAP3, RPL10A, RPL11, RPL12, RPL13, RPL14, RPL17, RPL19, RPL21, RPL23, RPL23A, RPL24, RPL3,
RPL30, RPL34, RPL36A, RPL39, RPLP0, RPS11, RPS13, RPS14, RPS15, RPS15A, RPS16, RPS18, RPS19, RPS2, RPS20, RPS23, RPS27, RPS27A, RPS3, RPS3A, RPS4Y1, RPS5, RPS7, RPS8, RPSA,
RUVBL2, SAFB, SAFB2, SAMHD1, SCFD1, SENP3, SF3B2, SF3B3, SFN, SFXN1, SH3GL1, SH3GL2, SH3GL3, SLC25A1, SLC25A11, SLC25A22, SLC25A4, SLC25A5, SLC25A6, SLFN5, SMAP1, SNAP25, SNAPIN, SNCA, SNX9,
SP100, SPATA24, SPIN1, SPTLC1, SRPK1, SSR4, STAC, STIP1, STK24, STK25, STK3, STK33, STK40, STRBP, STUB1, STXBP1, SUDS3, TAF4, TAF7L, TAOK3, TCF25, THOC1, TMOD3, TMPO, TNPO1,
TOR1AIP1, TOR1AIP2, TP53, TP53BP1, TP53TG3C, TPM1, TPM2, TPM3, TPR, TRADD, TRAF2, TRAP1, TRIB2, TTK, TUBA1A, TUBA1B, TUBA1C, TUBA4A, TUBB, TUBB1, TUBB2A, TUBB2B, TUBB3, TUBB4A, TUBB4B,
TUBB6, TUBG1, TUFM, UBC, UBE3C, UFD1, VASH2, VGF, VIM, VPS4A, WASF1, WASF2, WDR5, WIPF1, XIRP2, YME1L1, YWHAB, YWHAE, YWHAG, YWHAH, YWHAQ, YWHAZ, ZFAND5, ZRANB2, ZSCAN26,
ZZZ3

Gene list: LRRK2
leucine-rich repeat kinase 2. This gene is a member of the leucine-rich repeat kinase family and encodes a protein with an ankryin repeat region, a leucine-rich repeat (LRR) domain, a kinase domain, a DFG-like motif, a RAS domain, a GTPase domain, a MLK-like domain, and a WD40 domain. The protein is present largely in the cytoplasm but also associates with the mitochondrial outer membrane. Mutations in this gene have been associated with Parkinson disease-8. [provided by RefSeq, Jul 2008] (NCBI Entrez Gene Database, 120892)
Link: http://www.ncbi.nlm.nih.gov/gene/120892
